mitochondrial complex V (ATP synthase) deficiency nuclear type 2
Rattus norvegicus, Rat Genome Database disease ontology annotations

A mitochondrial complex V (ATP synthase) deficiency that has material basis in mutation in the TMEM70 gene on chromosome 8q21.

Identifier: DOID:0060331
Synonyms: MC5DN2; mitochondrial complex V (ATP synthase) deficiency, TMEM70 type; neonatal mitochondrial encephalocardiomyopathy due to ATP synthase deficiency; nuclearly-encoded mitochondrial complex V (ATP synthase) deficiency 2
Parent terms: is a mitochondrial complex V (ATP synthase) deficiency; is a mitochondrial encephalomyopathy
Evidence codes: ISO sequence orthology

Genes annotated directly (1):
- Tmem70 (transmembrane protein 70): ISO from OMIM; ISO from ClinVar PMID:16199547
